# GTF2I (general transcription factor IIi)

Organism: Homo sapiens
Source: ChEA3 tissue library, skin
Content: genes co-expressed with the factor in samples of this tissue

Co-expressed genes (300):
EPB41, CNOT1, CHD8, HUWE1, NSD1, WNK1, SRRM2, KIF1B, CLASP1, TOP2B, HTT, ICE1, SPTAN1, DDX17, NEO1, SMARCC1, EP300, TCF20, SP1, LRBA, SPEN, MTOR, KDM3B, PLCG1, CHD4,
DENND11, SYNE2, UBR5, CAPRIN1, TPR, KMT2D, TRRAP, EIF4G2, HECTD4, AMER1, BLTP2, HNRNPU, PRPF8, ZNF609, VPS13D, SMCHD1, RBM12, KAT6A, GTF3C1, USP24, ANKRD17, TRIP12, SIPA1L2, MACF1, UTRN,
DYNC1H1, HIPK2, NUMA1, KDM3A, PBRM1, FXYD6, NIPBL, ACACA, ARHGAP35, DIP2B, SF3B1, SNRNP200, RANBP2, MYCBP2, NELL2, SFPQ, QSER1, CHD7, RBL2, STOX2, TRAPPC10, RAPGEF5, CTNND1, FNBP1L, RBM33,
DDX6, CAMSAP1, UBTF, BPTF, PDS5A, PDE7A, PHF3, DICER1, SON, SETD5, NUP153, ZZEF1, PSPC1, HERC1, ARHGEF12, RALGAPB, PTPRS, TAOK1, PBX2, DIDO1, SRCAP, PRRC2C, CHRNB2, AFDN, ACIN1,
SMARCA4, NR2C2, ARHGAP32, CDK5RAP2, SMG1, DOCK1, IVNS1ABP, CEP350, MEX3A, CHD6, PRRC2B, PCM1, CDK12, ANKHD1, KDM5C, USP9X, CEP192, RP11-797H7.1, CAND1, PRR14L, KMT2A, DHX9, SRSF5, SETDB1, KTN1,
PREX1, WDR33, ZNF462, LRIG1, KMT2C, SPG11, NCOR1, PIK3C2A, AKAP13, WDR82, WDFY3, DENND4C, TASOR2, MSI2, ADGRL2, BTAF1, MAML1, ARFGEF2, EWSR1, MADD, STAG3, POLR1A, HECTD1, ILF3, ZSWIM5,
PIK3R1, RFX7, MDN1, GATAD2B, UBR4, PDK3, STRN, SAFB, KCNH8, ESYT2, GTF2IP4, PCNX1, ZFYVE9, WDR26, LNPEP, SCAF4, RNF169, AP1G1, UBXN7, BLTP1, LMNB1, HERC2, ASH1L, SCAF8, NUFIP2,
ANAPC1, EIF4EBP2, MBNL3, SFSWAP, ARHGEF11, NUP205, MED14, POLA1, PTPRZ1, WAPL, TRAPPC9, GIGYF2, SPAG9, MED13, MGAT3, SMG1P1, ZNF460, HNRNPUL1, KLHL11, AFF4, AHCTF1, MIB1, KDM1A, TMEM131, PARD3,
PPP4R3B, DUSP16, USP48, POLE, SERBP1, CUX2, ZKSCAN8, CCAR2, RLIM, ECPAS, CELSR2, ZNF638, KLC1, IQSEC1, VPS13A, CRYBG3, MED13L, SETD2, YLPM1, REPS1, METTL21AP1, ATP2A2, INPP4A, DMXL1, LMBR1,
OBSCN, SUGP2, PLCH1, FZD3, USP34, CACHD1, ZNF423, PAFAH1B1, RP1-161N10.1, TNKS2, SEPTIN3, MLLT6, EHMT1, ATXN1L, PRP4K, LIG3, SIK3, UBE3C, TMEM121B, YEATS2, SUPT6H, MCM3AP, CDC42BPB, GGA2, URB1,
SOS1, ENSA, RCC2, LDB1, ADAR, TOPBP1, XPO7, BRAF, EPC2, KIF13B, DMTF1, NUCKS1, HLA-DPB2, N4BP2, ATF7IP, UBQLN1, CSDE1, SUN1, NUCLEOLIN, FREM1, NCOA1, U51561.1, LDLRAD4, TSPAN18, SESN3,
RIF1, EIF4H, ADGRL1, RALGAPA1, ADGRL3, UGGT1, PRKX, ARHGAP19, FAM168A, SETX, VAV3, FAT2, SNRNP70, YBX1, TARBP1, GLT1D1, DDB1, DHX15, MED12, ITPR2, RBM5, POU2F1, ATP1A1, CELF1, KLHL14
